Gene list: CEBPZ
Species: Homo sapiens
Database: Enrichr library Transcription Factor PPIs
Set type: proteins that physically interact with the named protein or belong to its complex

Genes (22):
- CBFB (core-binding factor subunit beta)
- FOXP3 (forkhead box P3)
- GSK3B (glycogen synthase kinase 3 beta)
- HMOX2 (heme oxygenase 2)
- LAG3 (lymphocyte activating 3)
- LAMTOR3 (late endosomal/lysosomal adaptor, MAPK and MTOR activator 3)
- LZTR1 (leucine zipper like post translational regulator 1)
- MYC (MYC proto-oncogene, bHLH transcription factor)
- NFYB (nuclear transcription factor Y subunit beta)
- PCBD1 (pterin-4 alpha-carbinolamine dehydratase 1)
- PRKRA (protein activator of interferon induced protein kinase EIF2AK2)
- RELA (RELA proto-oncogene, NF-kB subunit)
- RPS6KA6 (ribosomal protein S6 kinase A6)
- RXRG (retinoid X receptor gamma)
- SIRT7 (sirtuin 7)
- STAT6 (signal transducer and activator of transcription 6)
- SUFU (SUFU negative regulator of hedgehog signaling)
- SUMO2 (small ubiquitin like modifier 2)
- TP53 (tumor protein p53)
- UBC (ubiquitin C)
- UBE3A (ubiquitin protein ligase E3A)
- ZBTB7B (zinc finger and BTB domain containing 7B)
